Relations of Homo sapiens PLCH1 in curated interaction databases, through Pathway Commons

PLCH1 interacts with AFDN (BioGRID) [PMID 34079125]; APOBEC3D (BioGRID) [PMID 33961781]; BRD3 (BioGRID) [PMID 30554943]; C11orf52 (BioGRID) [PMID 34079125]; C6orf141 (IntAct/BioGRID) [PMID 28514442, 33961781]; CC2D1B (BioGRID) [PMID 35831314]; CDC16 (IntAct/BioGRID) [PMID 28514442, 33961781]; CFAP184 (BioGRID) [PMID 33961781]; COPB2 (BioGRID) [PMID 35831314]; CTNNA1 (BioGRID) [PMID 34079125]; CTNNB1 (BioGRID) [PMID 34079125]; CXADR (BioGRID) [PMID 34079125]; DBNL (BioGRID) [PMID 35831314]; DIRAS3 (BioGRID) [PMID 34079125]; DNAJC5 (BioGRID) [PMID 33957083]; DUSP16 (BioGRID) [PMID 33961781]; EGFR (IntAct) [PMID 20029029, 31980649]; EGLN3 (BioGRID) [PMID 26972000]; ETFB (IntAct/BioGRID) [PMID 28514442, 33961781]; FBXW11 (BioGRID) [PMID 25515538]; FLOT1 (BioGRID) [PMID 34079125]; GJA1 (BioGRID) [PMID 34079125]; GUSBP5 (BioGRID) [PMID 33961781]; HDAC2 (BioGRID) [PMID 35831314]; HIF1AN (IntAct/BioGRID) [PMID 26972000].
PLCH1 interacts with HSP90B1 (BioGRID) [PMID 35831314]; HTN3 (BioGRID) [PMID 26544073]; IL17RA (IntAct/BioGRID) [PMID 28514442]; INTS3 (BioGRID) [PMID 35831314]; JUND (BioGRID) [PMID 35831314]; KCNE3 (BioGRID) [PMID 33961781]; KIR2DL1 (BioGRID) [PMID 33961781]; KRAS (IntAct/BioGRID) [PMID 30194290, 34079125]; LAMTOR1 (BioGRID) [PMID 34079125]; LCK (BioGRID) [PMID 34079125]; LLCFC1 (BioGRID) [PMID 33961781]; LYN (BioGRID) [PMID 34079125]; LZTS2 (BioGRID) [PMID 29395067]; MCM4 (BioGRID) [PMID 35831314]; MTA3 (IntAct) [PMID 26028330]; NRAS (IntAct/BioGRID) [PMID 30194290]; NTRK2 (IntAct/BioGRID) [PMID 35384245]; OCLN (BioGRID) [PMID 34079125]; PARD3 (BioGRID) [PMID 34079125]; PKHD1 (BioGRID) [PMID 34079125]; PLEKHA4 (BioGRID) [PMID 31091453]; POLR1A (BioGRID) [PMID 35831314]; PRKAR2A (BioGRID) [PMID 35831314]; PSMA1 (BioGRID) [PMID 35831314]; RAB2A (BioGRID) [PMID 34079125].
PLCH1 interacts with RAB35 (BioGRID) [PMID 34079125]; RHOA (BioGRID) [PMID 31871319]; RHOB (BioGRID) [PMID 34079125]; RPL28 (IntAct/BioGRID) [PMID 28514442]; RPLP0 (BioGRID) [PMID 33961781]; SART1 (BioGRID) [PMID 35831314]; SFN (IntAct/BioGRID) [PMID 36931259]; SMC3 (BioGRID) [PMID 35831314]; SOX2 (BioGRID) [PMID 34732716]; SPAG9 (BioGRID) [PMID 35831314]; SPANXN2 (BioGRID) [PMID 33961781]; SRRT (BioGRID) [PMID 35831314]; USO1 (BioGRID) [PMID 35831314]; USP7 (BioGRID) [PMID 36243803]; YWHAB (IntAct/BioGRID) [PMID 28514442, 33961781, 35271311, 36931259]; YWHAE (IntAct/BioGRID) [PMID 35271311, 36931259]; YWHAG (IntAct/BioGRID) [PMID 28514442, 33961781, 35271311, 36931259]; YWHAH (IntAct/BioGRID) [PMID 28514442, 33961781, 35271311, 36931259]; YWHAQ (IntAct/BioGRID) [PMID 28514442, 33961781, 36931259]; YWHAZ (IntAct/BioGRID) [PMID 28514442, 33961781, 35271311, 36931259]; ZFPL1 (BioGRID) [PMID 34079125].